Disease: partial androgen insensitivity syndrome
Species: Xenopus tropicalis
Database: Alliance of Genome Resources disease annotations
Description: An androgen insensitivity syndrome that is characterized by a 46,XY karyotype and testes that produce age-appropriate androgen levels but have undermasculinized external genitalia due to defects in androgen action.
Identifier: DOID:0080776
Synonyms: ANDROGEN INSENSITIVITY, PARTIAL, WITH OR WITHOUT BREAST CANCER; FAMILIAL INCOMPLETE MALE PSEUDOHERMAPHRODITISM, TYPE 1; PAIS; partial androgen insensitivities; Partial Androgen Insensitivity; Partial Androgen-Insensitivity Syndromes
Parent terms: is a X-linked recessive disease; is a androgen insensitivity syndrome
Evidence codes: IEA electronic annotation

Associated genes (1):
- ar (androgen receptor): implicated via orthology, IEA based on AR (Hsa)
